Organism: Rattus norvegicus
Source: miEAA, GO Annotations indirect mature

microRNAs (5):
rno-miR-150-5p, rno-miR-208a-3p, rno-miR-290, rno-miR-30e-5p, rno-miR-342-3p

microRNA set: positive regulation of systemic arterial blood pressure (GO:0003084)
